Organism: Danio rerio
Source: Gene Ontology annotations
Aspect: molecular function
Evidence codes: IBA biological aspect of ancestor; IEA electronic annotation; ISS sequence or structural similarity

Genes annotated directly (3):
- st3gal1: enables, IEA; IBA; ISS PMID:15843597
- st3gal1l: enables, IEA; IBA; ISS PMID:15843597
- st3gal2: enables, IEA; IBA; ISS PMID:15843597

GO term: beta-galactoside (CMP) alpha-2,3-sialyltransferase activity
Catalysis of the reaction: CMP-N-acetylneuraminate + beta-D-galactosyl-(1->3)-N-acetyl-alpha-D-galactosaminyl-R = CMP + alpha-N-acetylneuraminyl-(2->3)-beta-D-galactosyl-(1->3)-N-acetyl-alpha-D-galactosaminyl-R.
Identifier: GO:0003836
Parent terms: is a sialyltransferase activity
